Organism: Macaca mulatta
Source: Gene Ontology annotations
Aspect: biological process
Evidence codes: IBA biological aspect of ancestor; IEA electronic annotation

Genes annotated directly (4):
- C9H10orf71 (chromosome 9 C10orf71 homolog): involved in, IBA; IEA
- CHP2 (calcineurin like EF-hand protein 2): involved in, IBA; IEA
- CIB1 (calcium and integrin binding 1): involved in, IBA; IEA
- LMCD1 (LIM and cysteine rich domains 1): involved in, IEA; IBA

Genes annotated directly: involved in, IEA (7):
- SPPL3 (signal peptide peptidase like 3)
- SLC9A1 (solute carrier family 9 member A1)
- LACRT (lacritin)
- PTBP1 (polypyrimidine tract binding protein 1)
- IGF1 (insulin like growth factor 1)
- CHERP (calcium homeostasis endoplasmic reticulum protein)
- CAMTA1 (calmodulin binding transcription activator 1)

GO term: positive regulation of calcineurin-NFAT signaling cascade
Any process that activates or increases the frequency, rate or extent of signaling via the calcineurin-NFAT signaling cascade.
Identifier: GO:0070886
Synonyms: positive regulation of calcineurin-NFAT signalling cascade; up regulation of calcineurin-NFAT signaling cascade; up-regulation of calcineurin-NFAT signaling cascade; upregulation of calcineurin-NFAT signaling cascade
Parent terms: is a regulation of calcineurin-NFAT signaling cascade; is a positive regulation of calcineurin-mediated signaling
Regulates: positively regulates calcineurin-NFAT signaling cascade
